# Deafness autosomal recessive 55

Organism: Homo sapiens
Source: Enrichr library Rare Diseases AutoRIF Gene Lists
Set type: genes associated with a disease
Resource: https://amp.pharm.mssm.edu/geneshot/

Genes (31):
RHO, GJB2, COL4A5, OTOF, CDH23, MSRB3, COL11A2, GJB3, KCNJ10, TECTA, TPCN2, GPI, PCDH15, SHANK2, RAN, CA2, GJB4, COL4A4, RAB33A, ERG, MYH9, TMPRSS3, MYO7A, USH2A, COL4A3,
CDH2, CTTN, OSTM1, SLC26A4, EPS8, EYS
